Disease: combined oxidative phosphorylation deficiency 14
Species: Danio rerio
Database: Alliance of Genome Resources disease annotations
Description: A combined oxidative phosphorylation deficiency characterized by neonatal onset of global developmental delay, refractory seizures, and lactic acidosis that has material basis in homozygous or compound heterozygous mutation in the FARS2 gene on chromosome 6p25.1.
Identifier: DOID:0111477
Synonyms: COMBINED OXIDATIVE PHOSPHORYLATION DEFECT TYPE 14; COXPD14
Parent terms: is a autosomal recessive disease; is a combined oxidative phosphorylation deficiency
Evidence codes: IEA electronic annotation

Associated genes (1):
- fars2 (phenylalanyl-tRNA synthetase 2, mitochondrial): implicated via orthology, IEA based on FARS2 (Hsa)
